desipramine
Homo sapiens, DrugCentral

Targets (26):
- ADRA1A (adrenoceptor alpha 1A): pKi 7; gpcr
- ADRA2A (adrenoceptor alpha 2A): pKi 5.86; gpcr
- ADRA2B (adrenoceptor alpha 2B): gpcr
- CACNG1 (calcium voltage-gated channel auxiliary subunit gamma 1): ion channel
- CHRM1 (cholinergic receptor muscarinic 1): pKi 6.76; gpcr
- CHRM2 (cholinergic receptor muscarinic 2): pKi 6.27; gpcr
- CHRM3 (cholinergic receptor muscarinic 3): pKi 6.68; gpcr
- CHRM4 (cholinergic receptor muscarinic 4): pKi 6.8; gpcr
- CHRM5 (cholinergic receptor muscarinic 5): pKi 6.84; gpcr
- DRD1 (dopamine receptor D1): pKi 5.263; gpcr
- DRD2 (dopamine receptor D2): pKi 5.631; gpcr
- HRH1 (histamine receptor H1): pKi 7.12; gpcr
- HTR1A (5-hydroxytryptamine receptor 1A): pKi 5.194; gpcr
- HTR1B (5-hydroxytryptamine receptor 1B): pKi 6.975; gpcr
- HTR2A (5-hydroxytryptamine receptor 2A): pKi 6.796; gpcr
- HTR2B (5-hydroxytryptamine receptor 2B): pEC50 6.5; gpcr
- HTR2C (5-hydroxytryptamine receptor 2C): pEC50 6.5; gpcr
- KCNH2 (potassium voltage-gated channel subfamily H member 2): pKi 5.86; ion channel
- SCN1A (sodium voltage-gated channel alpha subunit 1): pIC50 5.62; ion channel
- SCN2A (sodium voltage-gated channel alpha subunit 2): pIC50 5.62; ion channel
- SCN3A (sodium voltage-gated channel alpha subunit 3): pIC50 5.62; ion channel
- SLC22A1 (solute carrier family 22 member 1): pIC50 4.25; transporter
- SLC29A4 (solute carrier family 29 member 4): inhibitor; pKi 4.49; transporter
- SLC6A2 (solute carrier family 6 member 2): inhibitor; mechanism of action; pKd 9.081; transporter
- SLC6A3 (solute carrier family 6 member 3): pKi 9.31; transporter
- SLC6A4 (solute carrier family 6 member 4): pKd 7.755; transporter
